Disease: spermatogenic failure 66
Species: Xenopus tropicalis
Database: Alliance of Genome Resources disease annotations
Description: A spermatogenic failure characterized by total globozoospermia that has material basis in homozygous mutation in the ZPBP gene on chromosome 7p12.2.
Identifier: DOID:0070565
Synonyms: SPGF66; ZPBP-RELATED CONDITION
Parent terms: is a autosomal recessive disease; is a male infertility due to globozoospermia
Evidence codes: IEA electronic annotation

Associated genes (1):
- zpbp2 (zona pellucida binding protein 2): implicated via orthology, IEA based on ZPBP (Hsa)
